GAD Gene-Disease Associations
Organism: Homo sapiens
Source: Harmonizome
Gene-disease associations curated from genetic association studies

## graves' disease; hashimoto's thyroiditis; autoimmune polyglandular syndrome
disease cluster belonging to disease group immune (Genetic Association Database)
Genes: HLA-DQA1, HLA-DQB1, HLA-DRB1

## antisocial personality disorder
A personality disorder that involves a pervasive pattern of disregard for, and violation of, the rights of others that begins in childhood or early adolescence and continues into adulthood. (Human Disease Ontology, DOID_10939)
Genes: SLC6A4

## periodontal pocket; periodontitis
disease cluster belonging to disease group immune (Genetic Association Database)
Genes: ALDH2, IL1A, IL1B

## suicide; heroin abuse
disease cluster belonging to disease group psych (Genetic Association Database)
Genes: SLC6A3

## oral glucose tolerance
disease cluster belonging to disease group metabolic (Genetic Association Database)
Genes: GC

## alagille syndrome
A liver disease that is characterized by an accumulation of bile in the liver resulting from a reducted number of liver small bile ducts. (Human Disease Ontology, DOID_9245)
Genes: JAG1

## hyperkinetic conduct disorder
disease cluster belonging to disease group other (Genetic Association Database)
Genes: DRD4

## takayasu arteritis; tuberculosis
disease cluster belonging to disease group unknown (Genetic Association Database)
Genes: HLA-B

## seasonal affective disorder
A mental depression that involves presentation of depressive symptoms only during a specific season of the year. (Human Disease Ontology, DOID_0060167)
Genes: GNB3

## dementia; diabetes complications
disease cluster belonging to disease group psych (Genetic Association Database)
Genes: PPARG

## sleep-disordered breathing
disease cluster belonging to disease group other (Genetic Association Database)
Genes: APOE

## calcinosis
A calcium metabolism disease that is the result of the formation of calcium deposits in any soft tissue. (Human Disease Ontology, DOID_182)
Genes: GPR35, NOS3

## hunger and satiety
disease cluster belonging to disease group metabolic (Genetic Association Database)
Genes: DNMT1, DNMT3B, FTO, LEP, LEPR

## bipolar and unipolar disorder
disease cluster belonging to disease group psych (Genetic Association Database)
Genes: SLC6A4

## ache, low back; intervertebral disk degeneration; low back pain
disease cluster belonging to disease group other (Genetic Association Database)
Genes: COMT

## graft vs host disease; infection
disease cluster belonging to disease group infection (Genetic Association Database)
Genes: MBL2

## liver disease, nonalcoholic fatty
disease cluster belonging to disease group other (Genetic Association Database)
Genes: PEMT

## diabetes, nos
disease cluster belonging to disease group metabolic (Genetic Association Database)
Genes: HNF1A

## anoxia; bone necrosis; femur head necrosis; osteonecrosis
disease cluster belonging to disease group unknown (Genetic Association Database)
Genes: ACE, IGFBP3, KDR, NRP1, TF, VEGFC

## progressive external ophthalmoplegia
Genes: POLG

## asthma; eczema;
disease cluster belonging to disease group immune (Genetic Association Database)
Genes: FLG

## epilepsy, generalized; seizures, febrile
disease cluster belonging to disease group neurological (Genetic Association Database)
Genes: GABRG2, SCN1A

## parkinsonian disorders
Genes: PRKN, PINK1

## depression, postpartum;
Genes: COMT, MAOA, SLC6A4

## psychosis, alcoholic
disease cluster belonging to disease group psych (Genetic Association Database)
Genes: SLC6A4

## autoimmune diseases; graft vs host disease
disease cluster belonging to disease group immune (Genetic Association Database)
Genes: FCRL3, PADI4

## genetic polymorphism
disease cluster belonging to disease group cancer (Genetic Association Database)
Genes: CYP2E1, MPO

## fragile x-associated tremor/ataxia syndrome
A neurodegenerative disease that is characterized by adult-onset progressive intention tremor and gait ataxia, has_material_basis_in expanded trinucleotide repeat of the FMR1 gene that results_in a toxic gain of function of FMR1 RNA. (Human Disease Ontology, DOID_0050879)
Genes: FMR1

## psychotic symptoms in mood disorders
disease cluster belonging to disease group psych (Genetic Association Database)
Genes: GSK3B

## depressive disorder, major; phobia
disease cluster belonging to disease group psych (Genetic Association Database)
Genes: MED12

